Organism: Homo sapiens
Source: Harmonizome dataset HMDB Metabolites of Enzymes
Set type: metabolite
Association: protein-metabolite associations by manual literature curation
Measurement: association by literature curation

Genes (34):
APOA1 APOA4 APOA5 APOB APOC3 APOE CD36 CEL CES1 CETP CPT1A CPT1B CPT2 DGAT1 DGAT2 LIPA LIPC LIPE LIPF LIPG LPL MGLL MOGAT1 MOGAT2 MOGAT3
MTTP P4HB PLB1 PNLIP PNLIPRP1 PNLIPRP2 PNPLA3 PNPLA4 SLC27A1

Gene list: TG(18:2(9Z,12Z)/22:5(4Z,7Z,10Z,13Z,16Z)/18:2(9Z,12Z))
Link: http://www.hmdb.ca/metabolites/HMDB52726
